CTD Gene-Disease Associations
Organism: Homo sapiens
Source: Harmonizome
Disease-gene interactions from manually curated literature

Tuberous Sclerosis 1: IFNG, TSC1, TSC2
Short chain Acyl CoA dehydrogenase deficiency: ACADS
  Short-chain acyl-CoA dehydrogenase (SCAD) deficiency is a very rare inborn error of mitochondrial fatty acid oxidation characterized by variable manifestations ranging from asymptomatic individuals (in most cases) to those with failure to thrive, hypotonia, seizures, developmental delay and progressive myopathy. (Orphanet Rare Disease Ontology, Orphanet_26792)
Hematuria, Benign Familial: COL4A3
TERMINAL OSSEOUS DYSPLASIA: FLNA, ODPF
Sacral defect and anterior sacral meningocele: PCSK5, VANGL1
Deafness, Autosomal Recessive 17: DFNB17
Deafness, Autosomal Recessive 44: ADCY1
Mason-Type Diabetes: HNF4A, GCK
  A genetic disease that has_material_basis_in mutations in the MODY genes disrupting insulin production. (Human Disease Ontology, DOID_0050524)
Alzheimer Disease 5: AD5
Premature Ovarian Failure 5: NOBOX
MULTIPLE PTERYGIUM SYNDROME, LETHAL TYPE: CHRNA1, CHRNG, CHRND
Mevalonate Kinase Deficiency: MVK
  OMIM mapping confirmed by DO. [SN]. (Human Disease Ontology, DOID_0050452)
Spastic Paraplegia-50, Autosomal Recessive: AP4M1
Phobia, Specific: PHOBS
Lacrimal Apparatus Diseases: IRX5
CATARACT 3, MULTIPLE TYPES: CRYBB2
Periodic fever, familial, autosomal dominant: TNFRSF1A
MIGRAINE, FAMILIAL HEMIPLEGIC, 2: ATP1A2
Preauricular Fistulae, Congenital: PAFC
EPILEPTIC ENCEPHALOPATHY, EARLY INFANTILE, 7: KCNQ2
Diabetes Mellitus, Noninsulin-Dependent, 1: CAPN10
Lubs X-linked mental retardation syndrome: MECP2
Prostate Cancer, Hereditary, 15: HPC15
Nijmegen Breakage Syndrome-Like Disorder: RAD50
Optic Neuropathy, Ischemic: IFNA2, AGT, TNF, IL6
Persistent Fetal Circulation Syndrome: CPS1
  OMIM mapping confirmed by DO. [SN]. (Human Disease Ontology, DOID_13042)
Ophthalmoplegia, Chronic Progressive External: IL1A, IL1B, SOD2, SOD1, POLG
MATURITY-ONSET DIABETES OF THE YOUNG, TYPE 10: INS
Microcephaly, microphthalmia, ectrodactyly of lower limbs, and prognathism: SNX3
LIPOMATOSIS, MULTIPLE: HMGA2
